Therapeutic Target Database, literature-reported target

Drugs by highest clinical status
Investigative: [3H]ETB-TBOA (modulator); DL-TBOA (inhibitor); D-aspartic acid (modulator)

Function: Transports L-glutamate; the L-glutamate uptake is sodium- and voltage-dependent and chloride-independent. Its associated chloride conductance may participate in visual processing.
Synonyms: Solute carrier family 1 member 7; Retinal glutamate transporter; EAAT5
Gene: SLC1A7
Target: Excitatory amino acid transporter 5 (SLC1A7)
